# USF2 (upstream transcription factor 2, c-fos interacting)

Organism: Homo sapiens
Source: ChEA3 tissue library, pancreas
Content: genes co-expressed with the factor in samples of this tissue

Co-expressed genes (300):
CSK, GNAI2, SH2B2, TGFB1, FAM110A, ZNF362, ZNF467, RASA3, CSNK1G2, TNIP2, FBRS, CCDC9, RBM38, VEGFB, CCND3, GMIP, R3HDM4, RNF166, FES, FKBP8, FXYD5, ITGAM, NOP53, MARK2, IKBKG,
FERMT3, BRD3, TSC22D4, CIZ1, OTUD5, MOB3A, MFNG, MARCHF2, SF3A2, PLEKHF1, PTPN18, DOK3, PTPN6, RFX1, MARK4, PPP1R9B, GRK2, ZYX, ARRB2, ELL, SH2D3C, PLEKHO2, PRKD2, NR1H2, GPX1,
HMG20B, GRK6, KLF2, IRF5, PPP6R1, NCF4, FGD3, MYO9B, LPAR5, TLE5, FAXDC2, ZNF358, CDC37, YPEL3, SPI1, CPNE5, STK11, RGS14, WBP2, ABHD17A, RGS19, CCDC92, ZBTB7B, CYTH1, ARHGAP45,
STRN4, MARCO, AXIN1, CEBPB, RARA, LIPE, TBC1D10B, PPM1M, XAB2, PRR12, HSPA12B, CYTH4, DGKZ, CTDSP1, RAB11FIP3, WAS, MYO1F, LAPTM5, NHERF2, SHARPIN, FAM53B, RAB11B, PSTPIP1, AC009950.1, INPP5D,
TAOK3, LSP1, CALM3, IKBKGP1, PYCR2, AGAP3, APOL3, WIPF1, BTBD2, DMTN, IRAK3, ARHGAP30, PTPRE, ZNF213, EGLN2, ARHGDIB, PPDPF, ARHGAP9, ERF, FYB1, PRR5L, SHKBP1, CRTC2, ZFP91-CNTF, POU2F2,
GRAMD1A, SIPA1, GAS2L1, JAK3, LYL1, MAP2K7, RNF126, FMNL1, CCDC61, AC005086.3, EHBP1L1, FGR, ABI3, TNFSF12, MT-ND2, KCNAB2, FAM78A, IFI16, MAPK3, HLA-E, GPSM3, EFHD2, STXBP2, DEF6, LDB1,
NT5M, MAP3K3, STK10, EVA1B, PPP1R18, PCED1B, FLI1, IRAG2, TLN1, PVRIG, SEMA4D, UBALD2, CMTM2, MOB2, SEPTIN6, RAB3IL1, SLA, GTPBP6, BIN2, MTMR14, TAB1, KMT2B, USP20, CNTLN, GSDMD,
CRTC1, REXO1, ABLIM3, CST7, IL2RB, C11orf21, PKN1, BTK, CIC, CORO1A, BANP, PLEK, SCLT1, RALY, ZER1, ANO2, MAP4K2, PRKCB, GNB2, TYROBP, BCL11B, RFTN1, CCDC88C, CDK9, PACS1,
MAP3K11, SIGLEC9, PIK3R6, XXBAC-BCX360G3.2, XXBAC-BPG554J19.2, CD84, MT-ND1, TSNARE1, DTX1, BANK1, PIP5K1C, MED16, SH3GL1, SP140, MEF2C, ZNF579, CTB-50L17.10, AKNA, CTB-133G6.1, TFEB, TRBC1, PTPN22, GIPC3, OGFR, NPRL3,
ZNF316, LRRC32, PYHIN1, VAV1, ZNF385A, PRR14, CEACAM21, PCP2, DOK1, FN3K, TIPE2, CCL5, PILRA, KANK3, RNF208, ZNF865, SAMD1, IL16, SH3BGRL3, IRF8, SEPTIN5, RP11-330H6.5, ZGPAT, MYO1G, SORBS3,
EXOC3L2, RIN3, NOD2, OR2W3, NELFB, FMO2, MED25, SLFN14, CAMTA2, DOCK8, SART1, PIK3CG, CMAHP, FBRSL1, PRKCD, RGS10, MAZ, MAF1, TASL, HLA-DPB1, PYCARD, TMEM71, CALHM6, LCP2, HCK,
NCF1, RBM42, MNT, DBNL, GP6, NRGN, UBXN6, GRAP2, ZNF205, MAX, PIP4K2A, BATF, DOK2, FRS3, EEF1D, GGTA1P, DENND4B, FCER1G, PITPNM2, LRP3, UCKL1, ARHGAP6, ARHGDIA, INPP5E, LZTS2
